NOBOX (NOBOX oogenesis homeobox)
Homo sapiens, ChEA3 tissue library, muscle

Content: genes co-expressed with the factor in samples of this tissue

Co-expressed genes (300):
REXO1L8P, OR8K5, TAF9P1, TAF9P2, VN1R3, OR4C9P, MMP26, RP11-257I8.1, CYP2C61P, RP11-621H8.1, RP11-676F20.2, RP1-305B16.3, CTD-2542C24.9, KRTAP23-1, RPL23AP94, RP11-815J4.5, RP3-508D13.1, PROS2P, GNG5P5, GOLGA6L11P, ZNF33CP, RP11-689E3.2, RP11-12A20.8, RP11-925D8.1, CH507-236L23.5,
CUL1P1, RP11-290I21.2, IFNA5, MLECP1, RP11-167P22.5, CTB-23I7.1, NDUFB10P2, NARS1P2, RP11-1252D15.1, KIR3DL1, RP11-452D2.1, C1orf146, SPINT4, HMGB3P31, MTCO2P27, MTCO3P16, GNAQP1, RP11-341D18.6, AC026185.1, RP11-520B13.8, RP11-179H18.8, LLNLF-18A12.1, RP11-172C16.5, AL590763.5, SLC16A1P1,
KRT18P9, TSEN15P2, AC007562.1, UBE2V2P3, RP11-90P5.1, RP11-32B5.5, CYP2C18, CALHM4, RBM17P3, RCC2P7, OR1B1, RP11-56L13.4, RP11-544M22.3, RPL21P54, YBX1P9, OR51H1, PGDP1, RP11-797J4.1, DUX4L29, AC005077.8, AC006987.6, HMGN1P30, CTD-2323K18.3, RP11-383G6.4, PGAM1P4,
TMED11P, HSPE1P27, HCRTR2, RPL32P34, RP11-288C17.3, UBE2V2P4, IGHV3-29, RP11-160A9.3, RP11-744O11.2, RP11-452K12.6, RP11-15J10.9, DUXAP7, RP3-509I19.1, STX19, RP11-425D10.1, FO538757.2, DUTP1, AC010904.1, PRYP4, H2AZP1, BX842568.2, OR10J2P, STK33P1, OR7E128P, RP11-793K1.1,
RP11-123C21.1, TNP1, AC083760.1, ZNF37CP, GIMAP3P, CTD-2014N11.1, LSM1P1, GOLGA2P2Y, RP11-71H17.1, ADAM21P1, GLIPR1L1, AC009237.11, RP11-204M4.1, AHCYP5, PCOTH, RP11-241F15.9, RP11-59H1.1, CLIC4P1, RP11-325L12.5, RP11-44N21.2, RP11-454L9.2, CTC-325H20.7, RP3-400B16.2, ADH7, UGT1A5,
PSMA2P2, AC012501.3, CICP19, DNAJA1P4, SLC6A6P1, OR51G1, RP11-950K24.2, AC008069.2, CH17-118O6.4, LRGUK, HIRAP1, NCAPGP2, RP11-893G17.4, RP11-3J10.7, CICP26, AC023271.1, CTD-2057D4.2, RP11-492D6.3, NXNL1, SPATA2P1, OR13I1P, AGRP, ZNF847P, KLK8, SMCO2,
KRR1P1, GS1-165B14.2, CTD-2342N23.2, USP9YP32, USP9YP7, RP11-767L7.1, OOSP1P1, RP1-303A1.1, SRIP2, HNRNPA3P2, CACNG2, HSPE1P2, GLRX3P2, IGLV1-50, C1GALT1C1L, OTUD4P1, OR7E2P, RP11-673D15.9, KLF7P1, BNIP3P42, OR2AG2, AC130360.8, MTND6P5, ATP6V1G1P4, SOCS5P2,
RP11-379K17.9, B3GALNT1P1, RP11-321E2.9, RP11-560G2.2, RP11-115P21.1, QRSL1P2, FRG1DP, AC023491.2, RP4-614C10.3, RP3-468K18.7, RP11-673D15.8, CTB-127M13.1, PRSS37, OR5D16, RP1-315G1.1, SLC25A6P3, APOBEC3H, OR51K1P, ADORA2BP1, AL772307.1, RP5-1163L11.2, ODAD2P1, RP11-165N19.2, SLIRP-OT1, ASS1P12,
GRK6P1, RAD51AP1P1, RP11-638I8.1, IQSEC3P1, AC005042.2, RPL21P28, RPA2P2, CTD-3145H4.1, KRTAP4-2, CLNS1AP1, AC007875.2, ANKRD20A4P, MAGEB10, AC013474.4, PTP4A1P7, RP11-228G3.1, ST3GAL1P1, RPL23AP66, SULT2B1, HNRNPA1P3, SAR1AP4, UBE2DNL, RP11-757H14.2, HIGD1AP4, FAM216B,
RP11-184C23.4, COX5BP3, RP11-393I23.3, KLHL10, FDPSP4, EIF4A1P8, DUX4L28, RP1-179P9.3, AC092664.1, GUCY1B2, RP11-49I11.2, SKAP1, RP11-401N16.2, MFAP1P1, AC016894.1, RP11-882I15.1, AC005034.2, RPS20P33, RP11-329J18.4, RP11-709A23.2, NF1P9, OR2AE1, RP11-541E12.1, RP11-321E2.7, TAS2R3,
SDR9C7, CTC-559E9.6, USP9YP21, DNAJC5B, RP11-454P7.3, RP11-680L20.1, AC007064.25, RP11-19G24.2, CDH12P1, CDH12P3, RP11-974F13, MIOX, KB-1589B1.4, RP11-702M1.2, RP11-68E19.1, RP11-178D12.2, RP4-814D15.1, LRRC9, RP4-631H13.6, SLC35G5, RP11-95P2.4, AC093107.7, MRPS31P2, AC068044.1, CCT7P1,
MTND4LP9, MCHR2, RPL26P20, RPSAP9, RP11-216L13.21, AC006499.1, RPL23AP92, RP11-174O3.1, C4BPA, PCDHB3, FMO6P, RP11-126O22.3, XX-CR54.1, COX7B2, TCN1, HMGB3P4, RP11-631M21.7, AL049794.1, RPL13P4, AC009947.2, PRORY, BNIP3P27, FEN1P1, AC138649.1, KRT8P13
